# RAB3A

Organism: Homo sapiens
Source: Enrichr library huMAP
Set type: proteins that physically interact with the named protein or belong to its complex
Resource: http://proteincomplexes.org/

Genes (20):
- CAMK2A (calcium/calmodulin dependent protein kinase II alpha)
- SYT1 (synaptotagmin 1)
- GRIA2 (glutamate ionotropic receptor AMPA type subunit 2)
- HPCA (hippocalcin)
- CALB2 (calbindin 2)
- RAB14 (RAB14, member RAS oncogene family)
- NCALD (neurocalcin delta)
- MAPT (microtubule associated protein tau)
- STX1B (syntaxin 1B)
- H2BC13 (H2B clustered histone 13)
- SYTL4 (synaptotagmin like 4)
- CRMP1 (collapsin response mediator protein 1)
- VWA5B2 (von Willebrand factor A domain containing 5B2)
- SNCB (synuclein beta)
- CDH13 (cadherin 13)
- AMPH (amphiphysin)
- GNG2 (G protein subunit gamma 2)
- VSNL1 (visinin like 1)
- SYN1 (synapsin I)
- L1CAM (L1 cell adhesion molecule)
